Abnormality of the cerebellar vermis
Homo sapiens, DisGeNET, all sources

UMLS: C4025712
Class: Anatomical Abnormality

Score 0.1 to 0.3 (6):
MYO5A, INPP5K, PIEZO2, SIL1, SRD5A3, TRAPPC9
